abnormal stomach pyloric antrum morphology
Mus musculus, Mouse Genome Informatics, Mammalian Phenotype annotations of single-gene genotypes

any structural anomaly of the area at the bottom of the stomach on the caudal side of the pyloric canal that contains gastrin-producing G cells, which stimulate acid production, and the luminal pH-sensitive population of somatostatin-producing D cells

Identifier: MP:0010790
Synonyms: abnormal stomach lesser cul-de-sac morphology
Parent terms: is a abnormal stomach pyloric region morphology

Genes whose perturbation gives this phenotype (1):
- Spdef (SAM pointed domain containing ets transcription factor): Spdef<tm1Shiv>/Spdef<tm1Shiv> PMID:20801882
